O cell, Brain
Mus musculus, CellMarker 2.0

Papers: Single-cell transcriptome analyses reveal signals to activate dormant neural stem cells. Cell 2015 (PMID 26000486)
Tissue: Brain
Condition: normal

Marker genes (10):
- Kcna6 (potassium voltage-gated channel, shaker-related, subfamily, member 6): single-cell sequencing (PMID 26000486)
- Gal3st1 (galactose-3-O-sulfotransferase 1): single-cell sequencing (PMID 26000486)
- Olig1 (oligodendrocyte transcription factor 1): single-cell sequencing (PMID 26000486)
- Cldn11 (claudin 11): single-cell sequencing (PMID 26000486)
- Mobp (myelin-associated oligodendrocytic basic protein): single-cell sequencing (PMID 26000486)
- Mog (myelin oligodendrocyte glycoprotein): single-cell sequencing (PMID 26000486)
- Kcna1 (potassium voltage-gated channel, shaker-related subfamily, member 1): single-cell sequencing (PMID 26000486)
- Sox10 (SRY (sex determining region Y)-box 10): single-cell sequencing (PMID 26000486)
- Mag (myelin-associated glycoprotein): single-cell sequencing (PMID 26000486)
- Aspa (aspartoacylase): single-cell sequencing (PMID 26000486)
